# PMC5604081 F1

Organism: Homo sapiens
Source: Enrichr library PFOCR Pathways 2023
Set type: genes read from a pathway figure of a published paper
Resource: https://pfocr.wikipathways.org/

Genes (14):
ACLY, CS, FAS, G6PD, G6PDX, GSR, HIF1A, HK2, IGF1, IGF1R, LDHA, MTOR, MYC, PFKFB3

Study: PMC5604081
